# abolished protein localization to lateral cortical node, with protein mislocalized to cytoplasm

Organism: Schizosaccharomyces pombe
Source: PomBase single-locus phenotype annotations

A cell phenotype observed in the vegetative growth phase of the life cycle in which the localization of a protein to Skb1-containing lateral cortical nodes is abolished, and the protein is present in the cytoplasm instead.

Genes whose perturbation gives this phenotype (1):
- slf1 (protein Slf1): slf1delta (deletion, microscopy) PMID:25009287; slf1deltaC (partial_amino_acid_deletion, Not assayed or wild type, microscopy) PMID:25009287

Identifier: FYPO:0003714
Synonyms: abolished protein localisation to lateral cortical node, with protein mislocalised to cytoplasm; abolished protein localization to lateral cortical node, with protein mislocalized to cytoplasm, during vegetative growth; protein localization to lateral cortical node abolished, with protein mislocalized to cytoplasm
Parent terms: is a protein mislocalized to cytoplasm during vegetative growth; is a abolished protein localization to lateral cortical node
